microRNA set: LARS
Species: Homo sapiens
Database: miEAA, NPInter mature

microRNAs (19):
hsa-miR-183-3p hsa-miR-193b-3p hsa-miR-331-3p hsa-miR-3134 hsa-miR-361-3p hsa-miR-5195-3p hsa-miR-2054 hsa-miR-875-3p hsa-miR-136-3p hsa-miR-4258 hsa-miR-1246 hsa-miR-371a-3p hsa-miR-106b-3p hsa-miR-483-3p hsa-miR-320e hsa-miR-744-3p hsa-miR-149-3p hsa-miR-633 hsa-miR-145-3p
